SREK1IP1
Homo sapiens, miEAA, miRTarBase mature

microRNAs (58):
hsa-let-7d-5p, hsa-miR-100-5p, hsa-miR-101-3p, hsa-miR-103b, hsa-miR-106a-5p, hsa-miR-106b-5p, hsa-miR-122b-3p, hsa-miR-1233-5p, hsa-miR-1293, hsa-miR-1305, hsa-miR-137-3p, hsa-miR-17-5p, hsa-miR-183-3p, hsa-miR-186-5p, hsa-miR-194-3p, hsa-miR-20a-5p, hsa-miR-20b-5p, hsa-miR-21-3p, hsa-miR-26b-5p, hsa-miR-2909, hsa-miR-3121-5p, hsa-miR-3133, hsa-miR-3161, hsa-miR-3187-3p, hsa-miR-335-3p,
hsa-miR-3609, hsa-miR-3922-5p, hsa-miR-421, hsa-miR-4452, hsa-miR-4483, hsa-miR-4509, hsa-miR-4519, hsa-miR-4529-5p, hsa-miR-4662a-5p, hsa-miR-4668-3p, hsa-miR-4744, hsa-miR-4796-3p, hsa-miR-4799-5p, hsa-miR-495-3p, hsa-miR-498-5p, hsa-miR-500a-5p, hsa-miR-501-5p, hsa-miR-519d-3p, hsa-miR-526b-3p, hsa-miR-548ah-5p, hsa-miR-548at-3p, hsa-miR-548ay-3p, hsa-miR-561-5p, hsa-miR-5688, hsa-miR-590-3p,
hsa-miR-599, hsa-miR-628-5p, hsa-miR-6778-5p, hsa-miR-8075, hsa-miR-8086, hsa-miR-92a-3p, hsa-miR-93-5p, hsa-miR-935
